Relations of Homo sapiens THAP7 in MSigDB transcription factor motif sets, through Pathway Commons

THAP7 has its expression controlled by MTF1; PAX2; RUNX2.